Gene set: prkx
Organism: Homo sapiens
Source: Harmonizome dataset GeneRIF Biological Term Annotations
Set type: biological term
Association: gene-biological term associations from literature-supported statements describing functions of genes
Measurement: association by literature curation
protein kinase, X-linked. This gene encodes a serine threonine protein kinase that has similarity to the catalytic subunit of cyclic AMP dependent protein kinases. The encoded protein is developmentally regulated and may be involved in renal epithelial morphogenesis. This protein may also be involved in macrophage and granulocyte maturation. Abnormal recombination between this gene and a related pseudogene on chromosome Y is a frequent cause of sex reversal disorder in XX males and XY females. Pseudogenes of this gene are found on chromosomes X, 15 and Y. [provided by RefSeq, Feb 2010] (NCBI Entrez Gene Database, 5613)

Genes (3):
TTBK2 PRKX RPS6KA6
